# KLHDC2

Organism: Homo sapiens
Source: miEAA, NPInter mature

microRNAs (52):
hsa-miR-3163, hsa-miR-1284, hsa-miR-3120-3p, hsa-miR-96-3p, hsa-miR-148a-3p, hsa-miR-1271-5p, hsa-miR-127-3p, hsa-miR-1322, hsa-miR-626, hsa-miR-4255, hsa-miR-381-3p, hsa-miR-645, hsa-miR-520d-3p, hsa-miR-410-3p, hsa-miR-383-5p, hsa-miR-552-3p, hsa-miR-586, hsa-miR-93-3p, hsa-miR-125a-3p, hsa-miR-136-3p, hsa-miR-671-3p, hsa-miR-518c-3p, hsa-miR-7-2-3p, hsa-miR-3134, hsa-miR-19a-3p,
hsa-miR-324-3p, hsa-miR-448, hsa-miR-23a-3p, hsa-miR-297, hsa-miR-382-3p, hsa-miR-1227-3p, hsa-miR-15a-3p, hsa-miR-300, hsa-miR-19b-1-5p, hsa-miR-130a-3p, hsa-miR-524-3p, hsa-miR-656-3p, hsa-miR-23b-3p, hsa-miR-18b-3p, hsa-miR-1283, hsa-miR-4252, hsa-miR-573, hsa-miR-3156-5p, hsa-miR-1251-5p, hsa-miR-7-1-3p, hsa-miR-18a-3p, hsa-miR-527, hsa-miR-764, hsa-miR-517-5p, hsa-miR-140-3p,
hsa-miR-518a-3p, hsa-miR-944
